# microtubule nucleation variant WBPhenotype:0001589

Organism: Caenorhabditis elegans
Source: WormEnrichr library RNAi Phenotypes WormBase 2018
Set type: genes associated with a phenotype

Genes (9):
air-1, gip-1, klp-7, pfd-1, rsa-1, spd-2, spd-5, tbg-1, zyg-8
